Organism: Mus musculus
Source: Enrichr library Allen Brain Atlas 10x scRNA 2021
Set type: marker genes of a cell type
Resource: https://portal.brain-map.org/

Up-regulated or higher (182):
Trmt112, Adamts17, Snrk, Cenpv, Tmem127, Dad1, Coprs, Rabl2, Rpl36al, Fmc1, Get1, Idh3b, Ddx3y, Prdx2, Atf5, Mycbp, Tia1, Mrpl36, Adat1, Cct3, Tbc1d9, Gripap1, Ralgapb, Lamtor3, Shoc2,
Rabac1, Bcat1, Trappc4, Ndufa3, Timcc, B630019K06Rik, Slc7a1, Ndufb6, Mrps10, Ndufb2, Fkbp4, Kdg4, Ergic3, Dipk1b, Gclm, Ndufb11, Tsfm, Vwa8, Lmbr1, Mid2, Rnf144b, Vdac3, Scand1, Dnajc12, Ddit3,
Scrt1, Ndufb8, Snrpd2, Map3k13, Ndufa11, Ndufa12, Lgi2, Trp53bp1, Slc25a5, Rsrc1, Ckap4, Or51b4, Fam3c, Cdv3, Ngrn, Mid1ip1, Denr, Pofut2, Cygb, Man2a2, Trnp1, Slc7a5, Ssr2, Ndufaf4, Ahsa2,
Bcl9, Sgce, Psmb10, Pfdn6, Tmem59l, Ldhb, Hpf1, Sfxn1, Aptx, Tmem126a, Anapc15, Atp13a3, Bola3, 3110021N24RIK, Sec61g, Sec11c, Rps15a, Commd6, Cope, Furin, Ccdc136, Tm2d3, Ift57, C1qtnf4, Bckdhb,
Dgkd, Ppp1r11, Fkbp2, Ubr2, Cnpy2, Prdx3, Mirg, Cnih4, Mtss2, Rsl24d1, Bcas2, Gprasp3, Pi4k2a, Arl5a, Tbc1d2b, Chchd1, Hs3st1, Vps28, Lims1, Aftph, Fbll1, Atp6v1h, Ypel4, Tbcb, Gm10053,
Dusp26, Grk3, Prxl2b, Tmx3, Tceal3, Csdc2, Greb1l, Slc1a4, Vegfb, Ndufs8, Ankrd24, B230217C12Rik, Fkbp3, Spats2l, Dnajc27, Zfp346, Ndufs3, Txn1, Bscl2, Alg11, G3bp1, Socs5, Rab21, Tox2, Smim26,
Mettl8, Dpm3, Antkmt, Gtf3c6, Slc38a2, Eml2, Arl14ep, 2610037D02Rik, Blmh, Gm26763, Cirbp, Mrpl12, Chchd7, Sdhc, Tm6sf1, Vps45, Gsdme, Cnih1, Itsn1, Uri1, Uqcrb, Mbd3, Erp29, Rab18, Tmem35a,
Extl2, Morf4l1, Chrac1, Sgpp1, Pmvk, Ndufb7, Dhx57

Down-regulated or lower (30):
Akt3, Arpp21, Cacna1e, Cacna2d1, Caln1, Camkv, Csmd2, Csmd3, D430041D05Rik, Dscam, Gap43, GM47283, Hecw1, Hivep3, Jph4, Kcnj3, Marchf1, Nell2, Nol4, Pcdh17, Pcsk2, Pde4b, Prickle1, Prkcb, Ptk2b,
Rbfox3, Shank1, Sox6, Syt16, Tnik

Gene list: Mouse 98 Sst
